Organism: Homo sapiens
Source: Probes & Drugs

Targets (7):
- DACA: inhibitor; drug target
- DACB: inhibitor; drug target
- DACC: inhibitor; drug target
- FTSI: inhibitor; drug target
- MRCA: inhibitor; drug target
- MRCB: inhibitor; drug target
- MRDA: inhibitor; drug target

Compound: Sulopenem Etzadroxil
